SUPT3H (Homo sapiens): relations recorded in MSigDB transcription factor motif sets

SUPT3H has its expression controlled by CEBPA; FOXC1; MAZ; NF1; VSX1.